GO term: negative regulation of osteoclast differentiation
Species: Canis lupus familiaris
Database: Gene Ontology annotations
Description: Any process that stops, prevents, or reduces the frequency, rate or extent of osteoclast differentiation.
Identifier: GO:0045671
Synonyms: down regulation of osteoclast differentiation; down-regulation of osteoclast differentiation; downregulation of osteoclast differentiation
Parent terms: is a negative regulation of myeloid leukocyte differentiation; is a regulation of osteoclast differentiation
Regulates: negatively regulates osteoclast differentiation
Child terms with annotated genes: negative regulation of osteoclast development (2)
Aspect: biological process
Evidence codes: IBA biological aspect of ancestor; IEA electronic annotation; ISS sequence or structural similarity

Genes annotated directly (4):
- CCL3 (chemokine (C-C motif) ligand 3): involved in, ISS
- GPR137 (G protein-coupled receptor 137): involved in, IBA; IEA
- GPR137B (G protein-coupled receptor 137B): involved in, IBA; IEA
- IL4 (interleukin 4): involved in, ISS

Genes annotated directly: involved in, IEA (8):
- TCTA (T cell leukemia translocation altered)
- TMEM178A (transmembrane protein 178A)
- MAFB (MAF bZIP transcription factor B)
- FSTL3 (follistatin like 3)
- FBN1 (fibrillin 1)
- GPR55 (G protein-coupled receptor 55)
- LRRC17 (leucine rich repeat containing 17)
- TNFAIP6 (TNF alpha induced protein 6)

Further genes annotated to more specific terms (1):
- FBXW7 (F-box and WD repeat domain containing 7)
